# SLC2A14

Organism: Homo sapiens
Source: miEAA, NPInter mature

microRNAs (18):
hsa-miR-1297, hsa-miR-148a-3p, hsa-miR-148b-3p, hsa-miR-152-3p, hsa-miR-181a-3p, hsa-miR-181b-5p, hsa-miR-181c-3p, hsa-miR-181d-5p, hsa-miR-25-3p, hsa-miR-26a-2-3p, hsa-miR-26b-3p, hsa-miR-32-3p, hsa-miR-363-3p, hsa-miR-367-3p, hsa-miR-4262, hsa-miR-4465, hsa-miR-92a-1-5p, hsa-miR-92b-3p
